# CAMK4 (calcium/calmodulin dependent protein kinase IV)

Organism: Homo sapiens
Source: KEA3, mentha library
Content: binding partners from mentha

Interacting proteins (13):
- CABIN1 (calcineurin binding protein 1)
- NEDD4 (NEDD4 E3 ubiquitin protein ligase)
- HSP90AB1 (heat shock protein 90 alpha family class B member 1)
- GIT1 (GIT ArfGAP 1)
- ANKRD52 (ankyrin repeat domain 52)
- PPP6R2 (protein phosphatase 6 regulatory subunit 2)
- GIT2 (GIT ArfGAP 2)
- HSP90AA1 (heat shock protein 90 alpha family class A member 1)
- ANKRD28 (ankyrin repeat domain 28)
- RBPJ (recombination signal binding protein for immunoglobulin kappa J region)
- NOTCH1 (notch receptor 1)
- ARHGEF7 (Rho guanine nucleotide exchange factor 7)
- HDAC4 (histone deacetylase 4)
